GO term: mitochondrial respiratory chain complex I assembly
Species: Danio rerio
Database: Gene Ontology annotations
Description: The aggregation, arrangement and bonding together of a set of components to form mitochondrial respiratory chain complex I.
Identifier: GO:0032981
Synonyms: mitochondrial complex I assembly; mitochondrial NADH dehydrogenase complex (ubiquinone) assembly
Parent terms: is a NADH dehydrogenase complex assembly; is a mitochondrial respiratory chain complex assembly
Aspect: biological process
Evidence codes: IBA biological aspect of ancestor; IEA electronic annotation; IMP mutant phenotype; ISS sequence or structural similarity

Genes annotated directly (7):
- timmdc1 (translocase of inner mitochondrial membrane domain containing 1): involved in, IEA
- ndufaf4 (NADH:ubiquinone oxidoreductase complex assembly factor 4): involved in, IEA; IBA
- ndufaf5 (NADH:ubiquinone oxidoreductase complex assembly factor 5): involved in, ISS; IBA; IEA
- ptpmt1 (protein tyrosine phosphatase mitochondrial 1): acts upstream of or within, IMP PMID:39279645
- ndufaf8 (NADH:ubiquinone oxidoreductase complex assembly factor 8): involved in, IEA; IBA
- ndufaf7 (NADH:ubiquinone oxidoreductase complex assembly factor 7): involved in, IMP PMID:24838397; ISS; IBA; IEA
- ndufaf3 (NADH:ubiquinone oxidoreductase complex assembly factor): involved in, IEA; IBA

Genes annotated directly: involved in, ISS (7):
mt-nd4 mt-nd5 lyrm2 tmem186 mt-nd1 mt-nd2 ecsit

Genes annotated directly: involved in, IBA (6):
- coa1 (cytochrome C oxidase assembly factor 1)
- tmem126a (transmembrane protein 126A)
- si:dkey-88p24.11 (si:dkey-88p24.11)
- ndufaf6 (NADH:ubiquinone oxidoreductase complex assembly factor 6)
- ndufaf2 (NADH:ubiquinone oxidoreductase complex assembly factor 2)
- ndufs4 (NADH:ubiquinone oxidoreductase subunit S4)
